Gene set: ELF3
Species: Homo sapiens
Database: Enrichr library Enrichr Submissions TF-Gene Coocurrence
Set type: genes that most often occur with a transcription factor in gene lists submitted by users
Resource: http://amp.pharm.mssm.edu/Enrichr

Genes (299):
ZFP36, ATF3, PPARG, CXCR4, PIM1, PDZK1IP1, TSPAN1, KRT8, IER2, TSC22D3, KRT7, EMP1, PTPRF, GPX2, CSTB, ISG20, ATP1B1, CDH1, NEDD9, MAFB, LAMC2, IRF1, POLR1G, TOP2A, PPL,
TPM1, FN1, SERPINE1, CHEK2, PDLIM1, AQP3, MGST1, HSPB8, THBS1, S100A14, NFKBIA, CEACAM1, PRG2, SOCS3, CCND1, NFKBIZ, IER5, SERINC2, TFCP2L1, DUSP5, ARID5B, MRTFA, NCOA3, AREG, TXNIP,
CLU, S100P, EGLN3, INHBB, MAFF, KLF4, DSP, STAT1, JUND, PXDN, F2RL1, MT2A, S100A16, KRT18, TMEM45B, PLK2, ID1, SLC7A11, FTH1, AGR2, ADGRG1, TGFBI, DDR1, CDH3, CA2,
ASS1, ISG15, TJP3, KLF6, CTDSP2, GPRC5A, RIPK4, CYP1B1, SFN, S100A10, MLF2, TIMP1, GSN, RGS2, PLAC8, CD44, ETS2, GPNMB, GATA3, GDF15, CDKN1A, DNPEP, ADM, ID3, MUC1,
STC2, EHF, C3, SDC4, ESRP1, VEGFA, RND3, PTGS2, CLDN3, HMOX1, FOSB, VSIG2, ANXA2, COL1A1, CEBPB, TNFAIP2, GRB7, GRHL2, PLS1, TUFT1, PROM1, TGM2, EPAS1, TNFAIP3, JUN,
LRIG1, FOXQ1, CCN2, IGFBP5, LAMB3, HOOK1, RHOB, TNFRSF21, HES1, SLC2A1, ZFP36L2, BTG2, PIGR, WWC1, SCNN1A, SPP1, CD24, TRIB1, ERRFI1, GBP2, CELSR1, MYC, LSR, HSPB1, ST14,
LGALS1, CCL20, PRNP, EZR, LGALS3, TMPRSS2, FXYD3, CEBPD, TAGLN2, ANXA1, DUSP4, ITM2C, IRF6, CKB, VIM, CXCL10, PTGES, GADD45A, GLUL, EFNA1, PHLDA1, PRSS23, DDR2, IER3, SELENBP1,
SERPINB8, NQO1, JUNB, PMEPA1, S100A4, TMPRSS4, NUPR1, SMIM29, BCL6, DUSP1, KRT80, FOS, PLAU, MVP, ERBB3, F3, SOX4, MYH14, IFITM1, PRKCSH, PERP, PRSS8, HBEGF, MPZL2, SLPI,
PCDHB16, HOOK2, CRABP2, PPP1R15A, SOX9, RAB25, TM4SF1, PDK4, GADD45B, SDC1, S100A9, FBXO32, TSPAN8, FHL2, PRR15L, H1-2, MAL2, XBP1, CXCL1, CD55, ITGB4, AHNAK, ABCC3, CD9, UPP1,
LAD1, DSC2, ALDH1A3, MAPK13, BCL3, TOB1, PHLDA2, LCN2, EPHA2, AURKB, SGK1, S100A6, BHLHE40, RBM47, NDRG1, PFKFB3, CTSH, DLC1, ID2, DDIT4, EPCAM, ICAM1, FOXA1, RHPN2, SLC7A5,
SLC44A4, KCNK1, IGFBP3, KLF9, CCN1, EGR1, LGALS3BP, WFDC2, MYOF, EDN1, TACSTD2, BTG1, CLDN4, GPX3, AP1M2, MELTF, SPINT1, RAP1GAP, S100A11, TGIF1, BIRC3, TNFRSF12A, ITGB6, CLDN7, DUSP6,
CITED2, CGN, FOSL2, CLDN1, NHERF1, FLNB, F11R, CXCL2, JUP, TNFSF10, DHRS3, MYB, TINAGL1, SPINT2, KLF5, PLAUR, SAT1, KRT19, LMNA, ANXA3, MLPH, PTP4A3, LIF, NR4A1
